Organism: Homo sapiens
Source: Harmonizome dataset GAD Gene-Disease Associations
Set type: disease
Association: gene-disease associations curated from genetic association studies
Measurement: genetic association by data aggregation from genome-wide association and other genetic association studies

Genes (10):
TNNT2 PLAT SLC22A5 TNF MYH7 ACE KNG1 HLA-DRB1 ACTC1 MYBPC3

Set: cardiomyopathies
A group of diseases in which the dominant feature is the involvement of the CARDIAC MUSCLE itself. Cardiomyopathies are classified according to their predominant pathophysiological features (DILATED CARDIOMYOPATHY; HYPERTROPHIC CARDIOMYOPATHY; RESTRICTIVE CARDIOMYOPATHY) or their etiological/pathological factors (CARDIOMYOPATHY, ALCOHOLIC; ENDOCARDIAL FIBROELASTOSIS).. A disease of the heart muscle or myocardium proper. Cardiomyopathies may be classified as either primary or secondary, on the basis of etiology, or on the pathophysiology of the lesion: hypertrophic, dilated, or restrictive. (Experimental Factor Ontology, EFO_0000318)
